20194811-Figure1c
Homo sapiens, Enrichr library GeneSigDB

Study: PMID:20194811
Set type: gene signatures transcribed from tables of published papers
Resource: https://pubmed.ncbi.nlm.nih.gov/22110038/

Genes (45):
- MTURN (maturin, neural progenitor differentiation regulator homolog)
- OR51I2 (olfactory receptor family 51 subfamily I member 2)
- KLHL23 (kelch like family member 23)
- CYP4F30P (cytochrome P450 family 4 subfamily F member 30, pseudogene)
- FRY (FRY microtubule binding protein)
- PATJ (PATJ crumbs cell polarity complex component)
- ADGRA3 (adhesion G protein-coupled receptor A3)
- AHI1 (Abelson helper integration site 1)
- OR2A7 (olfactory receptor family 2 subfamily A member 7)
- AFDN-DT (AFDN divergent transcript)
- SYNE1 (spectrin repeat containing nuclear envelope protein 1)
- MPDZ (multiple PDZ domain crumbs cell polarity complex component)
- MAGEA5P (MAGE family member A5, pseudogene)
- STXBP4 (syntaxin binding protein 4)
- ZDBF2 (zinc finger DBF-type containing 2)
- SNX29P1 (sorting nexin 29 pseudogene 1)
- CHD6 (chromodomain helicase DNA binding protein 6)
- OR2C1 (olfactory receptor family 2 subfamily C member 1)
- ZNF512 (zinc finger protein 512)
- OFD1 (OFD1 centriole and centriolar satellite protein)
- ZNF250 (zinc finger protein 250)
- SOX5 (SRY-box transcription factor 5)
- PRKAB2 (protein kinase AMP-activated non-catalytic subunit beta 2)
- CDRT4 (CMT1A duplicated region transcript 4)
- KIAA1328 (KIAA1328)
- CDC42BPA (CDC42 binding protein kinase alpha)
- DPY19L2 (dpy-19 like 2)
- CUBN (cubilin)
- BMS1P4 (BMS1 pseudogene 4)
- NKAPP1 (NFKB activating protein pseudogene 1)
- THRB (thyroid hormone receptor beta)
- ZNF507 (zinc finger protein 507)
- ZNF608 (zinc finger protein 608)
- SEC61A2 (SEC61 translocon subunit alpha 2)
- DRC8 (dynein regulatory complex subunit 8)
- FAM27E5 (family with sequence similarity E5)
- TTLL7 (tubulin tyrosine ligase like 7)
- WDR27 (WD repeat domain 27)
- ADHFE1 (alcohol dehydrogenase iron containing 1)
- ZNF875 (zinc finger protein 875)
- DSTN (destrin, actin depolymerizing factor)
- SLC26A5 (solute carrier family 26 member 5)
- CTAGE4 (CTAGE family member 4)
- BMPR1A (bone morphogenetic protein receptor type 1A)
- ING5 (inhibitor of growth family member 5)
